# Loneliness

Organism: Homo sapiens
Source: Enrichr library PhenGenI Association 2021
Set type: genes mapped to variants associated with a trait
Resource: https://www.ncbi.nlm.nih.gov/gap/phegeni

Genes (71):
ABCF2P1, ADAM12, AGAP3, AGBL1, ATP11B, BUD13, C3orf38, CAAP1, CCDC69, CCT7P2, CDC25A, CHMP4B, CNTN5, CNTN6, CPVL, CSMD1, DCAF10, EDIL3, EI24P1, ELF2P4, EXD3, FAM170A, FRMD3, GARIN3P1, GNA12,
HDAC9, IBTK, LINC00353, LOC101927844, LOC101929565, LOC102724357, MACF1, MBOAT1, MIR4420, MIR7977, MRPL51P1, OTOR, PCSK2, PLCL1, PNLIPRP1, PNLIPRP2, POLD2P1, PRDM5, PRKG1, PRR16, PSME2P1, PTPRD, RASEF, RPL15P15, RPL17P37,
RPL23AP33, RPL26P26, RPL29P17, RPL7L1P1, RPL7L1P8, SAR1AP3, SATB2, SDC3, SHB, SLC5A4, SLC6A1, SLC6A11, STIM2, SUDS3, SYDE1, TENT5A, TPM3P2, TRQ-TTG4-1, UBXN2B, UTRN, YTHDF1P1
